Transcription factor: CC2D1A (coiled-coil and C2 domain containing 1A)
Species: Homo sapiens
Database: TFLink, small- and large-scale evidence

Targets (1322):
PDLIM7, PTTG1, GSTP1, CDCA2, EFHB, NPL, CTHRC1, UBXN8, RGS9BP, PIP5KL1, MLLT1, CCDC9B, TAS1R1, DENND2C, ZNF213, ANKRD54, DARS2, ETFDH, TAF1C, ARL6IP1, CDK1, GTPBP3, PKIA, TNFRSF8, ELK4,
DHCR24, NOX5, CIC, GSE1, WEE1, PISD, SPC25, TIPE2, EHBP1, SLC10A5, STAG1, ART5, HMGCS1, FBXO5, SCAND3, TNS1, ARID2, MTCL2, CEP95, SECISBP2L, RNFT2, TOMM20L, KIFAP3, ZNF114, MET,
MAP2K3, ZBTB40, FBXL19, EID2B, HDAC2, CCDC171, EVI5, ALAD, FRG1, CDKL1, SLC38A5, ULBP2, PTPDC1, ZFPM2, ZNRF1, LUC7L2, SERPINI1, GDF5, PAXX, DGKA, PNMT, RAC2, TOGARAM1, TENT4A, TECPR2,
TBC1D12, COL16A1, CARMIL2, LAMP1, ZNF100, SLC60A1, ZNF493, GLRA1, OARD1, RPS20, AGRN, UBA7, UBE2O, PIK3AP1, ADSL, HECTD4, C5AR1, TRAPPC12, VMA22, MYL4, CYB5B, TESK2, ENPP3, TBL2, ZSCAN12,
MIX23, PTMS, SRSF3, EXD1, CALM1, ACSS2, KCTD10, RPUSD2, CCNB3, POU2F2, CACNA1A, ZCCHC24, DRAP1, ABCC12, PLEKHA8, TNPO1, PRIMPOL, SNRPC, ZNF66, UROS, RASGRP4, PSMD14, CDK12, MAPRE1, FBXO34,
GYPA, NFIX, TMEM51, SLC71A3P, NAF1, CHP1, UBASH3B, ZHX1, PRC1, GTF2H4, RAB3IL1, SSBP1, SV2B, C4orf33, CCNA2, UBE4B, LCN8, TNPO2, COQ3, C2orf69, CPQ, BHLHE40, RC3H2, NABP2, NUDT3,
SHBG, ABHD5, MSRB2, CT45A10, DLL3, DOCK7, HEPH, ISG20L2, SPINT2, FAM89A, MIS18BP1, FGF7, KCNIP2, TMEM116, GRSF1, ADAT2, EPHB6, GGA3, API5, TBC1D4, ATXN2, SSB, SON, ATG10, PCGF5,
ZNF267, PDCD10, DAZAP1, RELT, ZBTB42, MERTK, CLEC16A, NUP54, GPR158, CMTR2, MMP15, GAD1, DRC2, ZNF594, STON2, HGFAC, ZCCHC4, KIF20B, H1-10, H4C1, HDAC6, TTC5, CNTRL, ZNF182, DENND4A,
TTC34, RAC3, RHBDD1, INKA2, PRKAR1A, TTC21B, PBLD, MSANTD4, SPRED1, KLHL28, ADAMTS14, RAPGEF3, GALK1, ACSL6, TSPYL6, GHRHR, SCIN, MCCC2, TLDC2, TICRR, RGS5, TRIM33, MED4, NDUFA3, ANKRD46,
TPK1, ZNF546, CACYBP, KAT7, ZNF138, STK38L, KIAA0586, RAD9B, PKIB, CAT, RHOT1, ST7, ATL2, CASKIN2, MAP3K5, ACTL6B, GET4, DDX18, MCF2L2, RINT1, BAZ2A, BPTF, OSBP2, SMCHD1, HINT3,
ARL4A, AQR, MAP3K12, RBM48, EFNA3, RGS9, NGDN, ATG16L1, TST, PLCG2, SCARA5, PRPF18, MS4A6A, LDLRAD2, YBX1, FBXO17, NICN1, KCNAB1, HYLS1, SPATS2, MOV10L1, BCL9, C14orf119, SPEG, DCAF16,
RPL26, KLHL22, ARMH4, ERI2, ARHGAP9, HUS1, MORF4L2, COTL1, LGR6, ZNF681, CLCN3, BRD7, ABT1, HMGB3, CASS4, TIMM17A, RPL5, GPRC5B, NRXN2, CENPL, ARHGEF2, PPM1J, CKAP5, NPDC1, MYL6,
FER, ATP6AP1, NEU4, LYL1, UBE2T, PCLAF, MCTS1, QTMAN, AP1G1, HEMGN, S100A11, ARHGAP6, PPM1B, SRGAP2, TRIP12, PDIA6, RGCC, TXNIP, SHD, TBCK, SACK1A, LRRC71, KIAA1958, MTG2, NCOA7,
UBE2I, RNF217, ZSCAN9, IZUMO4, EHD1, TRAPPC3, NRG2, KIRREL2, CYP27B1, SSX2IP, INVS, NT5DC2, ZNF280C, TCF7, UGT8, GFI1B, ATP13A3, TUBA1C, VARS2, ZNF7, PTCH1, SAAL1, SLC14A1, TMCC3, EGFL7,
RHOBTB3, TMED10, ELOVL5, CHAC1, ZPR1, C11orf68, PRKCSH, WNK4, GYPE, SLC22A5, FGF8, CGB1, PREX1, PSMB6, PLD2, HNRNPA2B1, IGF2BP3, DMAP1, UNKL, TMEM102, H2AX, PBK, BCL2L11, TSEN34, ZFYVE21,
YPEL4, PDS5B, CLTC, VEGFA, SUCLG2, CCDC124, ASF1A, TRAPPC14, VIRMA, TOMM40L, NEK5, PTPMT1, WRAP53, KHNYN, SMYD3, FBXL5, CEP295, KISS1R, HMBS, DAB1, SEPTIN11, NIP7, CLHC1, CHRNE, ATG101,
CCDC71L, FIRRM, CCN1, VPS35L, ARMC1, MARCHF2, VPS37C, TNFRSF10C, CCSER2, THUMPD1, RAB11A, CENPW, HMGB2, AHI1, TMEM234, PGBD4, SP1, B9D2, LINGO1, PRKD2, FUBP1, YIPF4, GIPC2, AGFG1, LY6G5C,
CDC37, SLC16A5, TMEM260, POLR2C, COASY, SAGE1, IL1R1, MAGOHB, IMP4, SPSB3, GNA11, PDAP1, RNF146, BMAL1, DIAPH1, VPS29, AHSP, RPRD1A, DGAT1, GFM1, NLGN2, ARFRP1, CPOX, GPBP1, KCNH2,
CNGA4, PPIL3, DCAF4, AFG2B, BRCA2, WDR12, TSC1, PA2G4, CCNG2, MED15, KPNA4, NEDD4L, TTC32, CD8A, SLC39A8, NKIRAS2, SFRP5, MTHFSD, IST1, SMIM36, LRRC36, MARK4, NR2C1, MFN1, RNF43,
LGI4, HIF1AN, ST6GAL1, HSD17B12, KCP, SLC35E4, ATP13A4, CDK18, JMJD1C, STAP2, FBXO36, DLG3, SDE2, KDM3B, ECHDC2, NRN1L, CDAN1, CSK, DCTPP1, NADK2, LYN, EXOC5, OMA1, TCTN3, GORASP2,
H2AC11, NUTM1, PLEKHG2, PTK7, RPS16, DNAAF5, GMPR, UBA1, KLK8, ZHX1-C8orf76, CSTPP1, UBE2V2, PAX6, ICMT, IGFL4, LRBA, ACBD4, SLC36A1, TTC19, SP140L, GORASP1, REX1BD, GTPBP10, BAHCC1, NRBF2,
ITGB2, CSTF1, SRGAP3, FKBP14, NOL12, ZAR1L, ERICH6, SNRPB2, PRR14, NUP42, SNIP1, GUK1, ELL2, RBM42, STT3A, DNAJB4, BRSK1, EFNB1, ZNRF2, PIGL, CIT, PPP5D1P, HBG1, ENOSF1, TLE5,
SRFBP1, BRPF1, SPIN4, BRD3OS, CHEK1, SLC35E2A, HBQ1, STARD4, EMC9, ELOVL2, C6orf89, CENPC, DOCK2, FAM216A, CNOT10, BUB1B, TBC1D10A, CPT1B, DDX5, ABCA4, METTL8, TMEM191B, FKBP8, CATIP, SLC1A4,
GK5, CALM3, SF3A3, TNK2, TPH2, CD99L2, RFC3, CHCHD2, PAXBP1, SPAG4, MPST, XPO5, SLC9A1, SP5, BCL2L1, MTRF1L, KCTD19, RASSF4, DNAJB2, PAQR4, SUPT5H, RSBN1, GPN3, HERC1, KLHL26,
TNNT1, CCDC194, GOLGA5, ATRN, PRR36, APOL4, TMEM18, CBX3, ZNF843, RIMBP3, CLBA1, TANC1, FHIP2B, RACGAP1, BUB3, TNFRSF21, SEPTIN9, PRR11, PIH1D2, PPP1R15A, DCAKD, CTCFL, TACC3, FAM133B, FAM89B,
PLPP6, EXOSC6, H2BC15, CSHL1, GFOD2, ATP6V0A2, ZNF43, KIRREL3, NES, THUMPD3, PLSCR2, UBE2S, CTSB, CIMIP5, RUFY3, EIPR1, VSIG1, NFKB1, TMEM248, GOLPH3L, GAL3ST4, CFAP74, MTHFR, DCTN4, ZNF582,
NKAPD1, ZNF611, VPS16, SIX4, NDUFB7, ABR, TPRKB, RBM15, DCK, KMT5A, ZNF282, FOXO3, DENND1B, ANGPT1, PCDH1, KATNA1, TRMT1, PRSS16, MRPS33, MNAT1, PWWP3A, STX3, PRMT3, JPT1, ACSM1,
ALKBH3, HES1, L3MBTL1, OR4K17, TMEM14B, TSLIG3B, CASP3, GATAD1, PRICKLE4, ATG4D, S100A2, SLC7A7, SESN3, USP28, ARHGAP11B, AAMP, LDLRAP1, TMEM35B, CHCHD10, HNRNPUL1, SKA2, LZTFL1, LRRC4B, ALDH1A1, NUDT13,
POP4, CEP120, RAMP1, NRDC, RCC1L, KIF18B, COL9A2, ECT2, RERG, ERCC1, PBX1, USP12, STIL, SCAF11, KIAA1586, RPS7, STK10, NDUFS3, CTXND2, FGF18, CTDSP1, MGAT4B, LAS1L, G2E3, SPTAN1,
ZNF107, SLC39A10, DENR, RCHY1, RNF26, MED23, BCAR3, POLD4, LSR, MRPL39, RHOC, MB, SLC26A4, FCHO1, RPL22L1, CELF1, SYNCRIP, SASS6, PYROXD1, B4GALT3, RRM2, NXT2, KLK2, TRGV3, ZGPAT,
TMEM245, PHF14, CLEC11A, ANO8, SLC25A32, MAML2, MTOR, PRPF3, LETMD1, ZNF20, HMGB1, TCP11L2, KYAT3, KRR1, POU6F2, QPCTL, GIT1, FAM234A, HOOK2, MTCP1, FXN, PRSS21, ZNF341, HNRNPM, TMC4,
HEXIM1, EPC2, ZNF451, ZNF165, TMEM82, DDX56, LTBP3, BMS1, GMIP, NPRL3, NFYA, SAT2, TSEN54, PEX3, NDUFS4, RFC1, METAP1, HDGFL3, MBOAT7, NABP1, CFAP43, ATP1B1, AGGF1, ARHGEF12, FRS3,
MED13, FAM50B, SPATA24, VWA7, PPDPF, KIF15, FAM162A, CD33, TRPV2, SPMIP8, PNPT1, DVL3, E2F5, ESR2, TFPI, NPR1, DDAH2, SMC4, ADAM15, UBE4A, VCF2, IKBKB, USP1, ZBTB38, BUB1,
NR3C1, CFAP69, RMND5A, CACNA1H, GTF2B, CEACAM7, PRKD1, PRCP, ADAR, FOXA1, PEMT, BSG, NDUFAF6, AURKA, DCAF13, SLC17A7, PKN1, NCK2, RING1, RBM4B, RNF216, NUMA1, SGK1, NIPA2, PLK1,
MTRF1, SAMSN1, PARP16, TFAP2A, AIG1, ATP2B4, NAPRT, MYLIP, MEMO1, XPNPEP1, SLC1A5, NCAPG, RADIL, SPIRE2, GDF11, SEH1L, LPIN3, SPG11, MDK, COX16, EMC7, INCENP, WDR83OS, NLRP4, GDF15,
PEX1, PAAT, FKBP4, UQCC5, KBTBD4, NME4, TMEM181, ASCC2, NECAB2, ACVR2A, MTRES1, RHEB, TMEM120B, AP4E1, CGB2, BASP1, GYPB, CNOT3, PABIR3, EI24, FAM241B, CENPQ, TARBP2, DEDD, AKR1E2,
CHODL, ELL, SACK1D, CRISP1, FAM117A, RUMY1, SF3B5, PSTK, LIMD1, FAM178B, UHRF2, NUBP2, SAXO5, TXNDC12, CSPP1, ZSCAN30, TAFA2, RBM17, ITGB5, SNRPD1, ASTL, ADRA2A, SCG3, NOS3, CEACAM1,
TP53I11, PCBP2, MECOM, RBM45, ACTRT3, PCCA, MEN1, NOP10, WIPI2, AGO2, GNG5, RIC8B, AIMP1, INTS2, PTGES3, STAT2, TMEM64, CCDC144A, FAXDC2, ARMC7, PARP6, ZNG1A, SPRYD7, TSLIG2, MTMR9,
SMIM12, GNAI2, MYO7A, PRAME, TMEM140, POP7, SPA17, SORBS1, SPACA5, CENPE, CRADD, TBX10, ERAP1, STPG1, SPG7, KCTD9, ANAPC16, NSMCE2, SCNM1, PIAS1, RAPGEF6, EFNA4, PUM3, ATG12, ATR,
CEBPZOS, GON7, TASOR2, PXMP4, GRIN2A, ZNF391, TBC1D5, COPS5, RHBDF1, CHIT1, ATP5MC3, TGIF1, SPTB, FAM161B, ACSL3, ASPM, BUD31, ZNF212, VPS13B, CALM2, EZH1, ITPR1, LYST, ESPL1, MRPL38,
FAM135A, HOXB9, FOXO4, UBE3B, CASP10, PDE4C, DEPDC5, CARM1, NBEAL1, ZNF57, GOLT1B, FMO4, UBASH3A, RPS15A, HOXB5, STAT6, DCAF17, SIAE, SGIP1, ISL2, CWC15, ZNF148, ADD1, PIGC, RAB11B,
CA1, FOXK2, ARID4A, OLFM1, GRM7, PTK6, DHX33, DMTN, EXTL3, RPS4X, PPARD, NUF2, FAM193B, SEC31B, WDR36, TRIP4, DIP2B, SAMD4A, IK, ZYX, GMPPB, CENPF, PLAC1, KHDC4, SMG1,
CPXM1, RNF24, NDUFAF4, SNRPD2, GNAT1, HDAC9, NDUFA2, TRAPPC6A, ACP3, MAP3K13, AGAP3, POLH, PRR23B, INSL6, MAPK6, VILL, SLC29A3, MTERF1, YJU2, TPM4, PRIM2, SGO2, MPZL2, TLCD1, MSMP,
C5orf47, CA11, SCN9A, OSGIN2, TRAPPC9, ZNF268, SLC25A45, EML2, ANO10, FNDC5, TKFC, AXL, CLP1, XK, TCERG1, TKT, IFT80, CT45A1, PSMB7, COL1A1, CORO1A, SH2D6, PRR5, ZNF221, NUP155,
TCF4, STAM2, TGFB1I1, SYT12, USP20, COG8, CCNC, EIF4E, MPND, SPRING, GPR162, CRPPA, CDIPT, NPFFR2, KDM4D, FGD6, WASHC5, SMG6, AP3M2, LRP6, NFYB, ZNF583, ATF6, PPIG, TRMT13,
LRP4, TDP2, AQP8, SOCS2, ARF6, ACHE, COL23A1, GH1, GPR156, CIB4, H2BC9, RABEP2, APOOL, ASAH2B, MATN1, KIAA1143, ANK3, AMN1, RNF215, REXO5, ABCA5, GSTO2, SMARCC2, WDR83, NUP43,
C2CD2L, SMG7, TDH, SULT6B1, CNOT6L, HERC5, POGLUT3, NFE2L2, BLOC1S3, DEF6, PAOX, SUN2, IL23R, SEC22B, RAD9A, UBE2E1, CTTNBP2, KLF1, TIMM9, RPUSD1, CUL3, GART, TRMT10B, PRRC2C, ANKRD27,
RPS27A, KDM4A, SMARCAD1, SLU7, NEDD1, CHTF18, CDC20, MGRN1, CPAMD8, ANAPC15, HOXC10, BTF3L4, RAB27A, CAPN2, RECQL, UXT, IQGAP1, KLHDC9, CCDC157, NUCB1, KIF14, YWHAH, ZRANB2, ATAD2, SCAI,
SEMA3B, ZC3H7A, PDRG1, RAP2B, RPAP1, PSORS1C1, ETS2, OPA1, CCRL2, TAL1, TMCO1, ELP3, CTR9, COMMD5, SP8, ARMC6, TFR2, PIK3R1, CACNA1F, PDK3, SLC48A1, TBC1D19, CCNJL, CITED4, PIF1,
KLF13, C11orf21, ACP5, ADGRG7, SGSM1, KBTBD8, SCRN2, ARMC12, SPINK4, RAB11FIP5, NFE2, ANKRD36, NIPSNAP3B, CD53, FOSB, DET1, ZNF263, HDAC11, KLC4, HOXC5, MAP3K7, SCN1A, FAM177A1, MMUT, EEFSEC,
ZNF792, FCHSD2, CNEP1R1, EPHB3, MFAP3L, ITGA3, GYS1, NECAP2, SP7, RFESD, DUSP13B, HKDC1, TAP2, ACSM3, TMTC2, SEMA4B, GRIN3B, SCLT1, NLRP11, KCNH4, ZMYM6, KIF1B, C20orf203, NOL9, KLHL20,
MARCHF7, GINM1, LMNB1, SFMBT2, ARHGEF17, GIPC1, SPTA1, VPS37D, SCOC, FAM43A, HID1, HDDC2, RAD1, ISLR2, NBN, SMARCD1, TOLLIP, MAN2A2, PNKD, IL6ST, PALM, RBMS2, CRABP2, PTH2, C17orf58,
ZNF821, TESC, H3C1, HIBCH, TNFRSF14, IGLV6-57, RUNX1T1, TNPO3, ATG5, ANKRD17, HSD17B14, NOP16, ZBED11, NAPEPLD, PVALEF, C4orf46, SNX11, RBMXL1, COL4A2, UBALD2, TTC14, TBC1D9B
